# Q9NPA5 (part 4 of 5)

Organism: Homo sapiens
Source: GTRD 20.06
Method: at least one ChIP-seq meta-cluster of the factor in the promoter, -1000 to +100 bp from the transcription start site

Bound genes, continued:
MCTP2 ENSG00000279086 AC025048.1 PIDD1 ENSG00000272139 ZMIZ1 LZTS2 SLIRP WWP1 CSDE1 FNIP1 ENSG00000225407 TBX2 ATP6V1A ZNF582-DT CAD ORC2 AL391095.3 BCAR3 PGAP1 ARPC3 ZNF252P CADPS2 ENSG00000230124 MIR5588
BCAP31 ZSWIM7 PICK1 MIF NECTIN3 AL158835.2 ANKRD20A5P ENSG00000271443 CTDP1 CZIB ZNF789 PEX1 ENSG00000273184 EMX1 GNG12-AS1 LINC01159 SORL1 SEPTIN8 NOL9 AGPS ZBTB18 MIAT DNAJC24 SRRM2-AS1 AP005329.3
ZNF263 COL19A1 KLF11 RPL18A RIMS2 DLG1 ZC3H8 RPL21P65 LINC01128 USP1 ISY1 IGSF11 FAT1 ENSG00000267278 CCP110 OPN3 PFDN1 ENSG00000228007 UTP3 TIMM23 IL18BP PKD2 ZNF394 ALS2CL ENSG00000258754
SMPD1 SLC29A2 PCGF5 ENSG00000277867 SIN3B RPH3AL TMEM59 ENSG00000271474 CDC14A DDX50 TTC28 CISH ENSG00000257052 PUS10 RAC2 ZNF367 LINC01649 RING1 SAV1 CIZ1 TCF19 SAXO6 AFF4 SRR SAXO2
JMJD7-PLA2G4B SUMF2 UBALD2 C11orf52 ID1 ZSCAN20 MT-TC LOC105371401 AC002470.1 TRIM22 WDR47 RPAP3 ENSG00000267120 ERCC5 AC016738.1 RNY3P11 IDUA FAIM2 SAP30-DT ENSG00000227398 ENSG00000235944 ENSG00000273433 AL021707.8 MAP7D3 MCCD1
ITGB8-AS1 GTF2H4 ENSG00000184220 SERINC4 PCOTH PSTPIP1 ALKBH2 GRSF1 MAP3K8 QDPR EZH2 RNF187 ENSG00000264545 ENSG00000258507 SLCO5A1-AS1 SNORA26 ENSG00000269243 PIN1-DT ENSG00000270513 ELAC2 RBM12B-DT TRPM6 WNK1 CALR3 ZNF691-DT
MYBL1 USP27X XKR4-AS1 HOXA3 ZDHHC7 TTF1 TANGO6 TBP AC011445.1 LOC124904795 CDS1 STMP1 APOL6 SDK1-AS1 FSIP1 MED8 ZNF700 IGKC SRP72 SLC45A4 ANKZF1 OR5H6 ARMH4 SCAF1 JSRP1
GPRIN1 ENSG00000258476 CLCN7 RELL2 ELOF1 ENSG00000283321 ARHGEF26-AS1 RPA2 ADNP2 SDCCAG8 PREX1 FAM86B3P CRYBG3 CD63-AS1 ENSG00000270532 IFT46 TOB1-AS1 OXA1L ATG4C ZNF767P PRRC1 ZDHHC4 IL15 ZBTB2 LHFPL2
TMEM164 TMEM131 SETDB1 PCGF2 STX16-NPEPL1 SYT2 ENSG00000260669 LINC01970 CTNNA1 ECPAS KCNAB1 PANK2 EPB41L4B ABHD3 UNK MIR6077 RRP7BP ENSG00000269954 ZBTB38 KAAG1 SPRYD4 ACOT2 IGDCC4 LINS1 MIR34AHG
CERK BBS7 OXNAD1 NIT1 STAU1 AOX2P B9D2 METTL9 LINC02304 MKLN1-AS ENSG00000256514 ENSG00000265179 XIST GNGT2 VGLL4 ENSG00000227307 PITHD1 AC098614.1 KRI1 MZT2B BKGD SFTPC CSTF2 ENSG00000215464 ENSG00000237637
COA6-AS1 CHAC1 SLC31A1 TLX1 AC009118.2 PIGM ANKRD42 DYRK3 LIN52 TRIAP1 MIR9-1 ANKRD12 FBXO45 TEAD4 ENSG00000249967 DLD GABPB2 LINC00886 LMTK1 SLC16A5 TRPV2 FOXA2 OXTR MIR7-3 METTL2A
SGK1 B3GNT5 ITGB1BP1 AL645608.1 ZNF765 MAPKBP1 TMEM248 NPHP4 TST PIGU AC008875.1 TBC1D30 NDUFB6 COLEC11 SLC9A1 GLCCI1 ENSG00000271278 FGD4 COQ4 KRTAP4-2 MGST3 ENSG00000228036 PTK7 CSPG4 SYPL1
IL10RB HNRNPA3 ENSG00000260123 TSEN15 NUP133 SDF4 BCO1 TRIM11 ZNF594 DYNLT2B MLNR SNTB2 DDX17 WDR53 CAMK2D ENSG00000238094 ENSG00000251537 MYBPC2 TOGARAM1 RDH5 BAG6 DNAJC30 HOXB3 COL27A1 RNPC3-DT
SLC25A46 ENSG00000238141 TMBIM1 USP15 PLAAT4 CDC34 MYO3B-AS1 ZNHIT1 POU4F1 ENSG00000228340 NCKIPSD YIF1A ENSG00000151067 PGM2L1 C3orf80 WDR97 LRBA SYCP2 TNKS2-DT OCSTAMP TP73 CHUK CFDP1 CCN5 CEP104
OSBPL8 FAM177B PYM1 ENSG00000282682 ENSG00000259630 GABARAPL2 AC093904.1 VARS1 ETV1 FREM2 ENSG00000254034 PYGO2 POMT1 LRR1 DRG1 HNRNPL TRAPPC4 ZNF805 ZNF573 CIDECP1 POLR1F FAM120AOS SAR1B AC114803.1 BDNF-AS
GORASP1 CDC45 COPG1 ENSG00000265008 CCDC125 EFHC1 STAG3 TMED10 ZBTB41 C19orf48P ACAP2 ZNF792 ZNF155 PROCR UACA SOAT1 POLE3 RNU6-240P ZBTB44 KRT8 FH LOC100131041 ST3GAL6 BBX CCDC183
CATSPER2P1 RBM7 AC136475.4 PAIP2 SANBR LINC01126 SORT1 TNIP1 NECAP2 LOC124902280 ENSG00000258633 FMC1-LUC7L2 DNAJB5 YPEL5 MPDU1-AS1 POLE INTS6-AS1 AC016405.2 CCM2 MIR4488 PTTG1IP FAM151B GFM1 TP53INP2 EOLA1-DT
HS6ST1 SLC35D1 ZNF41 MRPL54 CHD9 ENSG00000261431 RRM2 EYA1 ENSG00000253669 SRGAP1 CCRL2 AL121890.2 AL031848.2 PLAC8 SEC61G-DT AC021242.3 ENSG00000240477 WTAP CAMKMT ENSG00000267174 KLF2-DT CYSRT1 RPS6KA6 EXOSC10 ZNF551
ENSG00000269859 IMPDH1 SLC33A2 SMAP1 HARS1 CBX4 ENSG00000258674 PPP2R3B TGIF1 CIART EMP2 PCMTD1 APOL2 C1orf21 CCDC91 ARF4 DNAJC1 ITGA2-AS1 SYTL2 TMEM38A BUD13 MX2 STX16 WDR27 CEP70
AC147651.3 ENSG00000263788 COPS8-DT LOC124900339 AL160313.1 LARGE1-AS1 MARK3 AC006116.9 ROR1 ACTA2 C2orf15 ENSG00000283352 ENSG00000235785 ENPP1 RN7SL734P ENSG00000244239 DPY30 KIZ P2RY1 ABCC3 LHFPL5 TPX2 MYO10 ANGPTL6 COG5
GGNBP2 LEPROTL1 ARL5B PMS2P7 MT-TY FTX METTL21A FGFR4 LINC00870 PPP6R3 CC2D1B PGAM5 MTRR LINC00838 LOC124903629 AC010761.5 ATM ENSG00000259132 AC074194.1 FAM168A SLC8A2 TASP1 ATP5F1D PLGRKT VDAC3
GCK PPP1R3F ATP8B2 ENSG00000283201 COQ6 LINC01347 ALG9 FBXL15 APOBEC3C M6PR PCNP DDIT4-AS1 RSPO2 ENSG00000173366 ZNF8-ERVK3-1 AC112187.3 AC018926.2 RARS2 GLB1L3 SRP14-DT UBTF EXOC6 ENSG00000225885 HACL1 LOC101929073
SEMA4A RNU5F-2P FAM21EP EBF4 DAPP1 ST13 ERCC4 TMTC4 DBI KIF2C CIMIP4 MSR1 RAVER2 TPI1P2 Metazoa_SRP MIA2-AS1 SCAF4 TMSB4XP4 PACSIN3 AGL CLASRP AC061961.1 ENSG00000260173 GLI2 CRAMP1
CDK11A SLC4A8 ENSG00000228274 NOC2L FBN1 LENG1 PWWP3A NAPB PARGP1 CHD1 SNORD55 AC105137.2 ZFYVE9 AC015813.1 CCNJL KBTBD3 AC125807.2 NRDE2 RFC1 MXD4 LRRC20 ADD1 BMP4 PCSK5 SAP30L-AS1
ONECUT1 NOM1 NSMCE4A SEPTIN2 RABGGTA ENSG00000231162 ALOX12P2 WDR45 ZNF432 FAM86KP BEX1 S100B RRP12 MTX3 GBP2 ENSG00000258048 AC106028.5 COL14A1 REXO5 ENSG00000243300 NFRKB SCNN1A CEBPA IQCK NELFA
LINC01485 CNIH3-AS2 BMP1 C16orf86 TRPT1 CLK4 BCL2L11 NKPD1 GLMP RNF207 LINC00460 CD46 PLSCR1 MEGF10 TMEM109-DT ENSG00000281311 CXCR4 H3P41 MIR4428 UGDH-AS1 LOC100128059 ZNF391 S100A4 TMEM229B HSCB
CDC20-DT TMEM234 CYFIP1 ENSG00000267179 CCDC144A TIRAP-AS1 ICAM4 MEIS1 LOC124902709 ENSG00000215177 TOPBP1 ZNF624 PHLDB2 KHK CALCOCO1 ENSG00000270562 RUVBL2 ZNF239 FNDC3A CHPF2 ENSG00000258590 ATRN AC009656.1 TGDS PPP1R14B-AS1
PTH1R ZNF594-DT FHIP1A-DT TPGS2 MIR2276 CYLD-AS1 KCTD20 COX11 G3BP2 LINC00173 ZDHHC17 LPL CTTNBP2NL CAPNS1 ZNF354A DNAJC3-DT CCDC6 MANBAL IDH3B ENSG00000283403 VPS26B PRR16 TOMM22 AP000781.1 ZCCHC9
AC092811.1 RNY1 ENSG00000140650 EMC1 TCERG1 ISCA2 CCNB1IP1 CD6 NDUFA9 MROCKI DDX21 SLC16A1 SND1 PLA2G4E-AS1 TCFL5 CDIPTOSP KYAT3 SLA2 NCSTN SDR39U1 PIGQ ENSG00000261047 PLPP2 WDR13 YWHAG
CAMK2N2 ENSG00000273299 SNX14 ATP23 CDYL TMEM68 NIPA1 EEF2KMT AC231533.1 SNORD20 DOCK7-DT SLC23A2 ANKRD17-DT AC091271.1 LZIC RNU6-1 EOLA1 TUBB6 LAT RAB29 LRRC61 AC017083.1 PEX19 ZCCHC2 S100A11
FAM149A NR1H2 FASTKD4 RAB2B CRKL MIR199B NCAPH RNU6-1094P GOLGA8H CPT1C LOC105370103 ENSG00000254860 CDC23 XRN1 PRMT1 SDCBP2-AS1 RNU6-386P DNAH14 PHKA1 DNLZ NECAB3 TIMM8A LOC124904634 CATSPERE LGALS3BP
ENSG00000196741 MIR4500HG MSTO1 ENSG00000272086 TMEM181 TXK SERPINB1 RBM48 CENPF ARHGEF2 KIF5B DHRS2 ENSG00000256861 CCDC88C-DT TATDN3 ITIH5 NRG2 NUDT11 ENSG00000214433 NSL1 KDM1B UBL7 ENSG00000277577 ENSG00000206145 NTN1
GHR MIR8073 GTF3C6 IPO11 ATXN1L PHACTR2 PRKCZ THUMPD2 LOC105375903 XPR1 ACIN1 SPRYD3 H4C16 ZW10 IL17RE ST7L BCAS2 RIMKLB MINDY1 SPMIP6 SLC25A40 ENGASE METTL14 ENSG00000270149 ALG14
AC114271.1 H2BC17 LRRC37A3 ENSG00000256073 ENSG00000260641 ENSG00000225506 LPCAT1 SLC31A2 RAB44 YLPM1 CEP68 PIGA BCL3 ENSG00000253395 RTF2 NINJ2-AS1 ZNF787 TP53BP2 ZBED4 EID1 FAM117B ITGAL PHC2 AC006483.2 LOC107986837
FAF1 SOCS1 HACE1 MRNIP PHKG2 AC003102.1 AC090826.2 ASB6 GPR135 FBXO34-AS1 ZNF836 AC132872.2 PSKH1 NRM DCAF12 RHEB STEAP2-AS1 TIMM29 NOTCH1 JAG1 MRPS9 GLI1 TFCP2 ENSG00000250299 AGTRAP
ENSG00000224458 SNCB RAD23B RN7SK RAPGEF6 CUEDC1 ANK3 SCIRT ALOX5AP ELP2 MSH2 ALG10 AZGP1P1 NOL6 SETDB2 PIK3CB PGBD2 NEU1 PALM2AKAP2 HPCAL1 LMF2 AL136131.3 AC242988.1 HSBP1L1 REPS1
GLYR1 GALNT7 TTC23L-AS1 LINC02981 EBPL GLIPR2 AMN1-AS1 MYL12-AS1 ENSG00000258748 RIC8B MAP3K19 ARHGEF7 VAT1 L3MBTL1 ANAPC16 HDHD3 MYO5C GRWD1 ENSG00000229291 CCDC69 RNF150 LINC02577 RHPN2 TTI2 SAMD12
ADM PRTN3 ARHGAP4 NDUFC2-KCTD14 UMPS TMEM254 ELF2 NOP16 DPY19L3-DT SAE1 DDX55 ESYT3 NOG TTLL9 DYRK2 ZNF235 AP3B1 AC015795.1 PACRGL ENSG00000267036 PPP1R1A FAM193A APP CTSB ARHGEF17-AS1
H2AC11 GPAT4 ENSG00000267827 WDR20 MAP3K4 PSMB9 HSDL2 ENSG00000228687 KIF2A UBE3C ENSG00000151327 UCP3 TMEM102 CFAP418 DAD1 AC004771.3 DCAF17 ENSG00000279229 ATF3 LOC124901405 ENSG00000267002 ZNF574 ZHX1-C8orf76 CEP250 NID2
SRSF9 ENSG00000260899 MNX1 ZNF252P-AS1 MEF2C-AS1 AC025754.1 ENSG00000229782 CHMP6 CCDC28A C1QL4 KREMEN2 ENSG00000259349 C17orf67 RNF103 TRAM1L1 ARV1 MBTD1 RBM4 CROT ITPR1 SMIM3 SASS6 RCN3 ANK1 COQ3
GAREM2 ENSG00000228624 KIF13A ENSG00000267598 ULBP3 ERV3-1 AC011495.3 GPAA1 DAB1 TTC3 POU2F3 AXDND1 SLC35A5 MIR153-1 PDIK1L SAFB SNHG26 ZNF746 RNU1-19P RAVER1 SVIP AP4M1 MCM3AP KLHL11 ENSG00000280152
LMBRD1 ATP6AP1-DT FASTKD1 ITPKA ENSG00000259775 ENSG00000226330 RBM14 AC242426.3 TMEM132E-DT ERC2 SRSF10 GUF1 ERAL1 UBB AC087500.2 OSGIN2 WBP2NL VWA8P1 AGMAT NUDT9 YES1 GTPBP2 ENSG00000276496 DCXR CORO2B
RNASEH2B TSNARE1 HOXB13 POLN IKBKB-DT ENSG00000278905 SCFD2 ATAD1 UPF1 ENSG00000196295 ABCB9 FBXO30 DENND2A CHST11 RBM28 SLC10A4 ENSG00000239881 PIWIL4 ENSG00000232437 PJA2 C16orf95-DT ZFYVE19 TTC23 SGPL1 SLFN11
KAZN ENSG00000267191 ZNF282 PAQR9 SESN2 TUBE1 NDUFC2 EML2 EMILIN2 AL034428.1 PMEL SV2B DNAJC4 GAS7 ENSG00000259521 A1BG GPRC5A SEMA3E ENSG00000275613 ADAMTS17 FAM167A RPS2 BTN2A3P LINC01091 GACAT3
TBX18 TXNRD1 MRM2 AL663074.1 RSPRY1 OSGEPL1 CENPT ENSG00000177822 ENSG00000272104 TEX26-AS2 NECTIN2 CC2D1A WDR12 REEP1 ACKR3 ITGB4 AUP1 FHIT MT-CO3 EEPD1 AC084756.1 MIR194-1 HOXD1 ZNF32 CEP97
MCRIP1 GPR160 CNP RADIL ZMIZ1-AS1 FXR2 PSMB4 TGFBR2 MYO5A FAM86B2 NR2F1 PMS2 GBA1 MAN1B1-DT APBB1 TM9SF3 KDM3B LINC02739 SEMA5B ZDHHC2 ZC3H7B SUGT1P3 ENSG00000260000 BBLNP1 ENSG00000225487
ENSG00000266036 GSK3B-DT SLC8B1 ZC3H12C SLC35C1 CMBL SLC16A9 DNAJB12 METTL25B OSCP1 MOCS2-DT HES4 KLHL29 OGDHL CHRNA4 TCF7 JADE3 NDUFV2-AS1 POLR3H GUCD1 TADA2B DCDC2 SNHG12 ENSG00000156273 NUCB1-AS1
P2RX6 AC073912.2 H2BC18 ABCC5 NFYB MEST AL132801.1 SLC4A2 SBF1 ZNF540 RGS20 RPL8 AL138885.2 CENPU MRPL22 RRN3P3 CCNDBP1 PEX2 EXOC2 ENSG00000281641 ENSG00000275630 RFX4 ENSG00000262099 POGK SHC4
THRA SLC39A8 AL359979.1 HOXD11 SECISBP2L ENSG00000268744 PRKCH ENSG00000279692 TEDC2 DAGLB GULP1 GLG1 EEF1B2 LINC01780 AC092143.2 TANC1 ABCF1 CTBP2 MTSS1 VPS41 CLDND1-AS1 MRPS27 RABEP2 TOMM6 RN7SL209P
OPN5 COBL UBIAD1 SLC19A3 MZT1 OCLN TUBG2 CYB561 AURKA OXA1L-DT ZNF136 RBM26-AS1 FUCA2 FCHO1 IL17RA MT-TK ZNF778-DT GFUS INTU PHF14 KDSR-DT SUSD1 MTRES1 ENSG00000282907 ZNF687-AS1
HBM AC013565.3 KRT7 CLN3 DISP3 TDRD7 LOC105369885 C6orf136 MEPCE LIN7C ARFGEF1 NIFK-AS1 IQCH-AS1 TPST1 COX7B ADAT2 ZMYND12 KIF23 ADGRA3 NIN DPF2 ACOT8 TEN1-CDK3 ZFYVE27 NKAPP1
ENSG00000229388 AC245140.2 CDC37L1-DT GNB2 ZNF444 RNU2-4P ENSG00000257718 ENSG00000228293 CHROMR RFX8 AC011468.5 SNAPC2 RIDA GSTZ1 EBAG9 TWF2-DT ENSG00000251604 ENSG00000275693 ENSG00000246596 ENSG00000279048 LHX2 AD000671.3 TRERF1 BAD ENSG00000261595
ATR NTF3 ADA2 CDH4 RERE ENSG00000280607 CIITA LINC00652 PHF2 SNHG16 ENSG00000270775 HS3ST3A1 ARNT2 TOMM70 TRAPPC3 ENSG00000231584 LINC01013 NLRP1 SERPINB8 DNPH1 GEMIN7 NAA50P2 CIBAR1-DT GALNT9 FAM181A-AS1
ENSG00000283273 ENSG00000231188 GNPAT CMC1 PAN3 PELI3 AC073263.2 ENSG00000188223 RPRD2 GDI2 PRPS1 CFAP36 BUB1 ANKRD34C-AS1 BTRC AC090527.3 ENSG00000272562 DEK TMEM69 SLC12A8 ATXN7L3 KIAA0753 ENSG00000272888 RPS15AP12 MYD88
TNFRSF19 PMAIP1 AC008764.6 MFNG CDAN1 SOD1 GFY ADGRV1 PNMT PPIL3 ARHGEF3 CARS1 PNPLA3 TFE3 MANEALP1 TMEM242 LOC105372480 ENSG00000248275 PSMD7 TSC22D2 PRXL2B CCDC9B ELOVL2-AS1 KDM2A XKR5
AC093512.1 ENSG00000255221 CCDC146 SEM1 ENSG00000265460 ENSG00000251298 SMARCAD1 ENSG00000126861 AC003991.1 SLA ENSG00000255966 CFAP418-AS1 ENSG00000234062 TMPOP2 MBD5 NDUFB5 UBR2 TBCA ACBD3 DMAC2 COPS7A RN7SKP114 MIPEPP3 MAP3K3 UBE2F
CIDEB NF2 AQR ENSG00000233038 CA14 SNX27 CHURC1-FNTB DCUN1D2 ZBTB35 RWDD1 HOXD3 HEXA ZNF567 TRBV12-2 RHOQ THOC6 AC104187.1 NPAS4 AC006213.2 SF3A1 DNASE1 GFPT1 CPS1 ENSG00000250622 RAB37
GPR39 TWF1 MICU2 PRDM16 NOB1 KIAA0232 MTMR12 GAR1 CHKB-CPT1B SERPINF1 LINC01730 SOCS5 ACHE HRCT1 PLEKHJ1 UFC1 AP000640.1 APTX ARAP2 ZNF615 SBF2 ZNF718 SEPTIN7P2 WDSUB1 MTMR7
TIMM23B ZNF774 USF1 ENSG00000137843 RGS12 KLHL26 RAB35 UNC5B-AS1 ZNF74 ENSG00000224358 CRK MET ENSG00000265451 KLHL20 PGM2 ENSG00000227028 XPOT TBCC ENSG00000264148 CPNE8 TCF12 ADCYAP1 PELI2 TMCC1-DT NUP50-DT
MRPL3 DERA ENSG00000278822 EPM2A-DT AC011500.3 RNU6-1115P POU3F1 EIF3H INVS AL139286.2 AC026202.2 ADGRF3 SLC25A27 DYNC1LI1 IFT20 FANCG CCDC9 CACNB3 GNAO1 NUP58 ENSG00000261071 KICS2 CCDC62 AL390294.1 ZNF37BP
NECTIN1 OR4F15 DZIP1 ENSG00000275948 KLC2 TRAF4 POMGNT1 PEDS1-UBE2V1 AC074138.1 KRT7-AS CECR3 IRAG2 ENSG00000235354 NDUFA6 AC004156.1 ENSG00000231827 MPHOSPH6 TMEM232 RNA5SP146 CLK3 ENSG00000261717 MX1 NDUFS8 AC012306.2 TLL2
HPN TMEM147-AS1 RRBP1 ZNF892 RPP25L PRKAB1 AC010504.1 ENSG00000281010 NUP107 AACS AC026803.2 LRIG2-DT ENSG00000272556 UNC13B ABCC5-AS1 AL732292.2 NXF3 POLR2J3-UPK3BL2 NTPCR NRG4 CENPC SSH3 FABP4 MAPK1 TMEM263-DT
ATG16L2 STARD5 PRIM2 SELENOH ENSG00000239828 C21orf58 SEC31B PRDM16-DT SET C1orf232 AL034374.1 MAP4K5 IRF5 AL356652.1 CDK4 EXOSC9 PSCA NACA PCAT19 RSL1D1 EPHA3 MRPS23 GFRAL BPTF RAD9A
PHLDB3 NSUN5 NOP10 ZDHHC18 JRK SV2C GNAI3 CHSY1 AC068724.1 ENSG00000253320 GMPS SYT7 MKX ENSG00000279865 MED19 TASOR NBPF11 CDCA5 NFE2L1-DT CHCHD5 KCTD6 PRICKLE1 FYCO1 BCRP2 DNMT3A
MARS2 JAK2 PDZRN3 PTPN18 CD9 ANKRD36 TMEM39B MIR221 RAMP1 KAT2B CFAP53 SMIM20 CHP1 HOXB9 LRRC8C-DT MYO18B PAQR4 TMEM191A MPZL1 ZNF43 CNEP1R1 CTDNEP1 MIER3 DEF6 RINT1
HOGA1 MIR4258 MEF2A PPP2R3C ENSG00000254119 TUBB2A SPEF1 TTC4 DGUOK-AS1 ANGEL1 RBAK EMX2 ENSG00000271849 ENSG00000272663 GJC3 CKAP5 FIGNL1 SYT9-AS1 MYO3A ENSG00000234690 MIR1284 POM121C LINC02280 ATF6 PCDH1
AL592430.2 ZNF507 PSMD12 FSTL3 CHAMP1 MTTP CDC5L RPRD1B CERS5 MT-TR TLNRD1 AL359764.1 JARID2-AS1 BRIP1 TMEM183A PYGB MYL3 MRPL47 ST7-OT4 HS3ST2 BCL2 NPAS2 ABCA10 KLF13 RDX
TMC4 GRM1 HHIPL2 AC211476.2 ARID2 Z93241.1 TMPO-AS1 IGSF21 RASGRP2 HOMER2 GSAP ARNT ENSG00000258529 LACTB HIVEP1 TMCC1 DUSP16 KLHDC4 SERPINA10 LOH12CR2 RNVU1-15 ABCG1 AC008735.2 PABPC1L ADRA2A
ABCF2 ZNF101 PRDX2 PFKFB3 WDR62 SLC67A1 GCC1 PRPF38A RFX6 KAT2A AC079610.1 TTC12 ENSG00000260565 SNX17 QSOX2 ZNF470-DT ENSG00000255864 RPL21P126 MOB1B ENSG00000232022 SYVN1 ENSG00000254427 MT-ND6 LGMN PALM3
SS18L2 CFAP221 MT1X KRAS GCC2 FRG1 ZC3H12A AC138393.3 TSSK6 LINC02175 LOC107984851 RBM33-DT MRPL41 CLTCL1 ENSG00000255286 CDC42EP2 CEACAM19 KCTD5 LACC1 LRRC75B TCTN1 ENSG00000232298 ODAD2 ENSG00000237631 AC034102.3
EWSR1 ZNF142 GLT8D2 ENSG00000176124 OSBPL5 PRKCB CASC2 USP37 ENO3 EFEMP2 ILRUN-AS1 MEGF6 AC010761.2 COG6 KCTD8 ENSG00000255121 ZNF747 WHSC1L2P DNAJC6 LOC124904769 POGLUT2 ILKAP LOC101927692 JARID2 TRAF7
BMPR2 LINC02361 ALAS1 CYP20A1 PLB1 MCCC2 FAM24B GGCX RPL7P45 ADCK1 GNAS RN7SL555P AC068473.5 GPC6 CBR3 SLC39A10 STRN3 RWDD4 CETN3 TSPAN15 INHBA ATP6V1C1 ATP5MJ MPO LOC101928188
ATF7-NPFF FAM86B2-DT DNAJC21 LRRC40 SLC25A35 FDFT1 LEPROT RBM18 EXT1 TRAJ44 HERPUD1 ZNF793-AS1 AP4S1 RRP1B ZKSCAN2-DT CYLD GRPEL1 AL359711.2 MIR3181 TMEM147 CADPS SMAD1 CIAPIN1 SMAP2 HS1BP3
SCUBE3 ANO8 ODR4 VAMP7 DYNC1I2 EXOC3L1 PGM1 ADNP PHF7 PARP8 ISG20L2 POU2AF3 DNAJC13 SCN2A MYO1D KHDC1 ZFP36 AC003988.1 UGCG SBNO2 AHI1-DT ZNF526 ETV4 ENSG00000262728 BTBD19
CSRNP2 NFIA-AS1 LINC02870 ENSG00000272933 RNU5B-1 ENSG00000265818 PHF19 ADGRG7 CASC3 KCMF1 REEP3 XNDC1N GDI1 ZNF528-AS1 ZCCHC17 AF111167.1 ZSCAN12 PPP1R7 SULT6B1 DKK1 HAPLN2 SELENOOLP CARD16 LINC02897 SMYD4
PTK2B LINC02458 RAMP2-AS1 ARFGEF1-DT SVIL-AS1 PDCD7 MACF1 HOXD8 ENSG00000266904 MIR583HG UQCRFS1-DT PLEKHA6 PCCA ADARB1 CCDC158 FBXL9P DCTN2 MRPL55 ZNG1A PROP1 FAM216A PRKCE TTC19 CRTC3-AS1 RNASEH2A
ENSG00000280417 STK17A SAPCD2 AL354892.1 AC020765.2 LHX1 N4BP2 SSUH2 ZFP1 MIOS SQLE-DT JPH3 AC005779.2 LINC01526 RSF1 NRBF2 TMEM51-AS2 ABCB6 MARK4 FTL CDC42BPA RN7SL659P MORC3 GNPDA2 ZP3
ENSG00000236519 ENSG00000258325 ENSG00000268858 SSU72-AS1 CNKSR3 PFKP CLEC4G ENSG00000258568 PHB1 ETV2 ZNF566-AS1 OPRL1 UBE2J1 SEC23A AC012065.1 MIR378A PIGB ENSG00000234789 TMED1 TOR1B CATIP RAD18 ENPP3 ZNF251 MST1L
AC022784.3 RAB2A ENSG00000178082 PHF21B CAV2-DT KRCC1 RNF216P1 SMG9 ENSG00000253865 RPS26 BOD1 CALM2 NOL3 NEPRO-AS1 RN7SKP276 CD247 LOC124900525 ENSG00000279152 ATP5MC3 AMZ1 HNRNPAB ZNF658 GDE1 NAAA DNAJB6
CHD2 LBHD1 ODAD1 ENSG00000283515 SNORD35B CNPY3 MT-ND4 AL133343.1 ENSG00000267168 FN1 RAP2B CPLANE2 AC021683.1 SCAI KANK2 GPR107 GALT TCEA2 LINC01465 PDPR2P CNTD1 YIPF6 OR6J1 BBLN SENP6
AC121338.2 TSPOAP1-AS1 LOC645967 ENSG00000272273 NDC1 DNPEP-AS1 PDCD6IPP2 GMIP CD70 GRB2 ERF HNRNPA2B1 ENSG00000265798 HDAC5 ZBTB42 AC009127.1 MRPL24 CES2 CDC26 RAB11FIP2 CINP UBXN4 MED9 LINC03014 HRH3
IFT22 ENSG00000274322 USP47 FGFBP3 PPP2R5D ZNF56P HIP1R IFT25 LOC100421173 TRAPPC13 UQCC5 PCDH19 PHF12 SLC44A1 GAS6 ENSG00000279212 TOLLIP-DT TMEM169 C17orf100 SNAI3-AS1 TMEM150A CNOT4 USP2 GPN3 ENSG00000267475
FGFR1OP2 LINC00667 CLDN14-AS1 COPS8 ZNF232-AS1 LHX6 TMEM26 GJB7 ENSG00000260682 FRZB DDX19A CBL ENSG00000260488 MBLAC1 ARHGAP6 COX10-DT HTRA2 WASL ETFA BAP1 TRAJ7 ENSG00000231856 ROCK1 AMDHD1 ERCC6L2-AS1
BTG1 SBK1 EIF2D ENSG00000228506 KIAA1586 GAPVD1 PEX10 ENSG00000223967 ATXN2 RHBDF1 ENSG00000271741 RELL1 LRRC43 ELMO3 ENSG00000245281 OSBPL11 ENSG00000231441 SNORD48 ENSG00000248050 SPCS2 NEMP2-DT ENSG00000263884 SERTAD1 AC008406.3 ENSG00000225742
OSBPL6 SNX12 EEF1E1 FAM222A TLL1 IRX6 UFSP2 HTR5A DCBLD2 MBIP HLTF DAAM2 ENSG00000246250 GLUD1 RUNX2 RSBN1 MRPS26 ENSG00000224856 ZNF276 TNFSF15 SKAP1-AS2 MOB3A DNAJC25 KPNA4 OIP5
PHTF1 TSACC DCDC1 SCLT1 AC139792.1 MEAK7 TRAPPC8 TNNT1 TRMT10C IFT140 AAAS USO1 LMAN1 AL109976.1 CLPB RHBDF2 PPT2-EGFL8 AL358933.1 FZD6 AP000894.4 ZNF331 RALGPS2 NOL12 CROCCP2 NKRF
ENSG00000263293 TTC38 NDUFA12 SOX17 UBE3A TM7SF3 AC130343.2 TIMP3 NUTF2 CA13 LDB1 ENSG00000275784 GGTA1 MAP3K15 ARL6IP6 OSGIN1 FZD4-DT QARS1 AC126755.3 MAPRE2 ENSG00000255326 GATA6-AS1 ENSG00000232065 LILRA1 MPV17L2
MCL1 TBX1 DDN NFATC3 ADAMTSL1 RNFT2 AC004160.1 TOMM40L SLX9 RPS3 C10orf88 LOC101927344 BTG2 ENSG00000266441 DCTN6 RNU6-1160P PSMC4 ZNF233 CCDC85A SAMD8 ELFN2 JAKMIP2 GCH1 MRPS30-DT SLF2
ARSA LMNTD2 DUSP11 ENSG00000186184 THEM6 AC027279.2 DKK2 EBF2 AUNIP CSGALNACT2-DT MYCBP MAN1A2 AL132875.2 SLC43A1 MTERF3 AC139530.1 TMX2-CTNND1 ISCA1 FHAD1 LRRC78P TRPM2 CPNE5 UBXN8 AC009268.2 RASL11A
VDR S1PR5 TRAIP PNOC THAP1 ZNF461 VPS72 ENSG00000258482 HDLBP PDZD8 LEF1-AS1 SLMAP MYH9 TENT5C FAM163A AL592494.2 USH1G TENT4A MAN1A1 NAA80 TPBG URB1 SLC4A8-AS1 ENSG00000271900 PSMC3
PPP1R12B SSX2IP SNORD49A MIMS1 TRUB2 PAFAH1B1 CCHCR1 CLEC16A SDE2 SMAD2 ERN1 FLT3 LOC100288637 SEH1L BEST1 ZNF691 ENSG00000277852 NKTR SLC35A3 PLCH1 HINT3 PELATON CCDC39-AS1 PRCC KIF1C
PILRA ENSG00000263682 CHEK2 ENSG00000252211 VCAM1 LOC124900322 ATP2A1-AS1 AC012531.1 DIPK2A FAAP100 SLC38A10 ENSG00000282501 AC092117.1 CRIP2 TIAL1 TAF11 CARMIL1 N4BP1 SLC25A26 TMSB4X GALNT10 SDHAP1 SIRT1 ENSG00000256500 RICTOR
INTS1 IPO9 XRN2 TAOK1 FAHD1 FAM234B PARP3 SPATS2 CBFA2T2 ENSG00000188002 U2SURP-AS1 EIF2AK1 MOCS2 AC118553.1 MIR933 MCM7 ENSG00000111671 NRN1 AC024610.2 EHD4 CCNL2 AC124276.1 TREM1 ATF5 BMP8B
SDHA CETP BCDIN3D-AS1 HPCA CYB561D2 SLAMF1 TNFRSF1A LINC01778 PRLHR ENSG00000268870 NDUFA7 AC008525.2 AC233992.3 LZTR1 PRKAG1 CDC25C PLEKHA5 BBS9 PTGES3L-AARSD1 SLC1A3 MED13L COPS5 TXNDC17 NASP AC103724.3
ZNF407 AC104472.1 CA2 WNT5A KDELR3 MAGT1 ZMYM2 PPP1R12A-AS1 Z94721.1 ENSG00000233529 ATP6V1G1 TAF1A-AS1 AF129408.1 FAM86GP SH2D7 KIAA0825 TASL CORO1A MUTYH ACTR10 IMPA2 HDGFL2 HOMER1 LSM3 HSPE1
LOC100128770 ZBED3-AS1 DOCK3 BTN2A1 ATP6V1F SMC1A ZXDB OVOS2P LINC03234 ENSG00000277486 ZC3H4 FRA10AC1 ENSG00000276302 PPP3CA ENSG00000259577 PDCD6IP PNO1 CENPP PFDN6 CLCN6 PLEKHF1 ETNPPL PTBP1 CEBPZ RBL1
AP1S3 ENSG00000282836 GPAT3 DDX19B COX6A1 SGSM2 POLR1HASP ENSG00000171570 AC006504.7 CAPZB SYT12 MON1B STIMATE MED7 RPL36A-HNRNPH2 RBM12 RRP7A ENSG00000004866 DHX38 AC004584.1 DIAPH1 COL6A4P1 PRRT4 CDK2AP1 ETFB
AL356310.1 PLEKHA8 S1PR2 CDK19 HERC5 HLX-AS1 SPART-AS1 MMP25 ENSG00000183674 ZNRF3 PRMT3 KPNB1-DT RN7SL3 MIR137HG ERLEC1 ARHGAP18 RAB11FIP4 VASP GLIPR1L1 U2AF1L4 TBC1D8B RNU6-63P CD72 MT2A RAB40C
EIF4A1 MKRN1 NSMCE2 EIF3A TIMP2 MED28-DT CUX2 CPEB2-DT AC068205.2 RNF103-CHMP3 HEATR5B RNU6ATAC34P C6orf62 PROSER2 UTP4 CSTF3 CEP19 NMI KCNK4 PRKCSH C8orf44 PRELID1 GMEB2 ADORA2B ENSG00000187762
AC078802.1 HCG27 AL353581.1 ENSG00000248278 RPLP0 TM4SF19-AS1 MRTO4 OIP5-AS1 CD81 AC015849.2 ENSG00000256582 SUMO1 MARK1 PDGFA BUD13-DT CDCA7L GUCY2D MAFB SRCAP-AS1 TPR ZNF260 MLPH DCAF13 TRPC3 PHC3
SLTM SNORD15A TRIM59 AP001269.4 CIMIP6 LRRFIP2 ENSG00000225205 GPSM3 RASA1 ARMH3 TRIM23 H2AC25 ZDHHC14 DENND3-AS1 NAA16 ENSG00000213888 TUT1 FZD8 DSCAML1 NANOS1 CEP126 MIR30B TIMMDC1 SUCLG2-DT TUBGCP2
AL136295.2 TMCC2 SLC1A5 VSTM2A-OT1 ENSG00000224897 HMGB1P12 SAMTOR ARL4A AC011773.1 ZNF83 LINC01972 ERAP2 EFNA5 FKBP5 APBA3 ZEB2-AS1 ENSG00000214106 AC005625.1 CNOT3 RASSF5 RILPL1 KMT2E CNGA1 ENSG00000232909 AC079313.2
PES1 C9orf78 RANBP3 CHMP1A HNRNPD ENSG00000258813 FAM20C TMEM18-DT ENSG00000234685 ENSG00000235494 TMEM238 HNRNPH3 TALDO1 SNX7 NR2C2 GLI4 POLK TENM4-AS1 AP2A2 ZCRB1 TMEM168 ZNF487 USP8 MIR4519 CLDN10-AS1
ENSG00000258384 CIMAP1C TPM1 ZBTB7B ZNF592 TBC1D14 FKBP1B VLDLR MRPS18B TTC41P SESN1 LINC02482 SOAT2 ENSG00000259060 LAMA3 AHNAK MAD1L1 PIR KLF7 SRSF8 MEAF6 CCDC57 PLK4 ANKRD52 ACTMAP
ENSG00000279035 CD163L1 EHD3 PASK AC011474.2 TIPIN ADAMTS3 VTI1A ACP7 SRRM1 PPIC TZMP1 ENSG00000253653 EMP1 ENSG00000225511 ENSG00000274197 TRAPPC2B INPP5D TBC1D5 LOC124903931 DPY19L2 TIFAB-AS1 HOXB-AS1 WDR70 DCLRE1A
KCTD15 ZBTB11-AS1 ASH1L-AS1 ATP8A2 IRF2BP2 USE1 CSNK1A1 ENSG00000255104 MIR5091 SETBP1-DT LINC-PINT SH3TC1 CYP26B1 CHILL1 CAP1 EIF3J-DT ZBTB34 AL035425.2 APPL1 CIAO3 DTX4 MIR188 RPS17 IRS1 RPGR
NCAPD2 MTIF2 PWWP2B U2AF2 NSUN3 ANAPC11 RB1CC1 HAPLN3 LINC02139 FBXO42 WNT7B PCID2 ARHGEF12 ODF2 MTRF1L S100P HYPK LINC02985 OSBP KASH5 KCNC4-DT SUPT7L ZNF189 ADAMTSL2 SCAANT1
SYCP2L ENSG00000272384 RAD51D ENSG00000248121 SCAMP1-AS1 ZNF682 XPC SEC22C BPGM ENSG00000266718 SPEN MED12L MAPK14 BTNL9 RPS20 EGR4 HYCC2 ENSG00000228485 ENSG00000225914 CCNY BRI3BP RSAD2 ENSG00000163156 DAPK3 ERBB2
ULK1 PTCD3 SPACA9 GTPBP6 SNRPF ENSG00000283549 PSAT1P3 EIF3E GALM PAQR5 NGDN DLGAP4-AS1 BNIP3 RPS14 MIR3160-1 ECHDC1 EPHA4 CYP24A1 NKAIN1 CYP2E1 HMGXB3 BCAP29 SELENOO SHC1 ZFP64
LY6S-AS1 ZNF396 SNAPC3 SCD MKNK2 JOSD2 ATP6AP2 LOC101927702 HAUS1 PTENP1 EXOG STXBP5-AS1 LINC00941 EIF4EBP3 PTPN1 TMEM97 MDH2 SNORA73B RMI1 ABHD16A KATNAL2 TEX261 APIP WIZ C8orf88
IKZF4 ENSG00000272053 AC005304.1 COPE PRKCI KLHL8 TPT1 SSBP4 PDSS2 MAD2L2 AMDHD2 ZNF345 ABCA5 NHSL3 PTRHD1 AC128687.2 ZC3H14 YBX1 LMX1A GRAMD1B ZCCHC18 ZNF184 CEP350 ENSG00000280422 SLC12A9-AS1
PLAT ACAD11 BACH2 TSPOAP1 ENSG00000260219 NUDT18 EIF2AK4 RBM20 SEMA3D EEF1A1 ENSG00000225979 ENSG00000250222 LGI3 UBXN2A AC015712.1 PCAT18 PDLIM3 EPCIP-AS1 LOC105371062 SLAIN1 TMEM63B FRMD5 CDR2 ADGRB3 SIX1
AL118558.3 CCDC186 ZNF318 ENSG00000272374 AL390866.1 RTN4IP1 HDAC11-AS1 IP6K2 GSTO2 LINC01359 ZNF414 RFX5 RNF13 ENSG00000227227 RIOX1 IFT52 COG7 DDX11L10 CRLF3 CXXC5-AS1 WDR5 SMARCE1 ZWILCH PLXNA2 AC073046.1
ENSG00000250666 DLG2 PCBD2 NAF1 AC008522.1 MAPKAPK5 PRANCR UCP2 C22orf46P TRIM7 MARCHF5 CDNF ZNF148 C1orf167 TRPC4 EHBP1-AS1 RIOK2 RETSAT RNU6-883P KCNB1 FCHO2 ENSG00000267314 MIR449C LINC01569 COMMD6
SLC7A6 MYL6B NDUFAF1 ZNF134 WAPL-DT OR51H1 LONP2 ENSG00000256742 AC024267.6 TRABD C5AR2 MT-CO1 RNF32-DT NONO MYSM1 C8orf33 BLCAP ENSG00000268061 TUFT1 ZNF397 GNPTG SFSWAP DPP4 CYP39A1 AC018761.2
FBXO17 TRDV1 SYNGR2 AP5S1 TTC23L ZEB1 AC048341.2 ZNF517 RHOC SLC25A20 HOXC13-AS WARS2-AS1 SMARCD3 CIAO2A ZNF695 THUMPD3 GADD45A GFOD2 NR6A1 RNASEH1 MIR3188 RBM8A ENSG00000254348 IDI1 AL023881.1
NBEAL2 FUBP1 PCBP1-AS1 ABHD1 MIR3681HG THOC3 KDM6A ENSG00000224786 AC010205.1 TWSG1 CHKA ENSG00000272146 APOOL RNF181 KIF1B ENSG00000260493 PRELID3BP5 LRCH3 SLC26A6 ENSG00000273129 PEG10 TCP11L1 ELOVL5 TUBAP12 DOCK9
ABHD14A MEA1 ZNF606-AS1 HARBI1 RGS10 ENSG00000259353 HM13 POU6F1 USP11 TMEM117 ZNF780A SAP130 ENSG00000273004 PIK3R3 BSX SHFL AIFM1 AC002310.4 TULP3 AC118755.1 MAP4K1 BOLA3-DT SERP1 PRKAB1-AS1 MIR3621
CCDC178 ENSG00000204791 CMC4 NEUROG2 ATXN7L1 MEI1 GPATCH11 PACRG NUDT8 MRPL43 AC005537.1 VEPH1 SRBD1 MIR5708 AL049780.2 ACY1 ENSG00000259347 TXNL1 TSPAN33 FNDC5 LOC105376892 SMG8 ZNF506 TMEM65 RNU6-273P
PRR23C AK6 OTULIN-DT LINC03040 CENPBD1P PIN4 MFSD8 ASF1B WIPF2 PLXNA4 PENK-AS1 STX4 SPTAN1 SAMD11 MXD1 ACP1 ENSG00000203804 ENSG00000254333 AC004233.1 CNBD2 AKT3 ZNF778 PTS TRNP1 ENSG00000277511
YOD1 TSPY26P ENSG00000279524 SLC47A1 KLHL25 TEPSIN SPHK2 ENSG00000214035 INKA2-AS1 LETM1 TMEM223 COL4A1 ENSG00000272459 CSRNP1 NMT1 LRRC3B TRAF2 STK26 HLA-F-AS1 ZNF227 C15orf61 TMEM182 PTGES2 LOC100506235 KAT5
FADD APH1A FRG1-DT RPL10A VWA5B2 IGHV1-58 COL13A1 ENSG00000256206 ZNF17 ENSG00000232412 ENSG00000232098 PLEKHA1 BIRC5 KDM7A AC023509.3 ZNF641 WNT9A SURF6 CCDC134 ENSG00000219986 RAB33B AMD1 ENSG00000259319 PTAFR FADS2
WASHC2A ARHGAP30 AC092140.1 ABHD18 OSGEP SNX10 ARAP2-AS1 CREG2 BCL2L2 GPA33 ENSG00000268889 DNASE2 ZNF337 COPG2 HELLS RPL36A FAR1 CSNK1G3 LOC105369167 USP20 HOOK3 NAPEPLD CCN2 RGS7 COX6B1
MRPS31P5 TXN2 ENSG00000280376 SMIM30 ENSG00000228201 SVBP TRMT1 CILP PI4K2A RNPC3 PAIP1 AC136475.7 DENND11 MYOM2 ATXN1 SNRPD1 ETNK1 HOXA-AS3 MIR615 CD274 AC092119.2 MAP4K1-AS1 ENSG00000272195 SERINC2 RAB3IP-DT
RNU6-947P FASTKD3 LTO1 NCS1 BCS1L PRRT1 ATF1 ENSG00000259632 HAR1B TMEM268 NIPAL3 ZNF585B CD99L2 BST2 BRME1 VSNL1 KRT18P55 UBN2 SYNPR MAP4 TMEM87B THEM4 NAP1L4 LIPG TIAM2
PTPRG-AS1 LOC105373888 FITM2 NELFCD ZMYM5 VSTM2B CORO2A LSM6 NRAS SLITRK5 WNT9B ENSG00000260735 RALB DDX18 AL512625.2 SNX30 RHD ZNF891 BOD1L1 CCT2 CEP78 SLC17A5 HCN4 SKOR1-AS1 CALCOCO2
EIF3M DDX1 NSMF SEC23B ENSG00000278050 RPS7 MEX3D PRDM2 ENSG00000257433 GPS1 ENSG00000270604 TP53INP1 CHRNA1 ENSG00000269514 UBAC1 ENSG00000269590 SCARNA2 ENSG00000223745 SPCS1 AC007663.3 CAMTA1 IKBIP RSPH1-DT ZNF433-AS1 DNAJB5-DT
ENSG00000133961 MYO18A AL138831.2 TUBGCP4 RAB5B MIR4669 QPRT MB21D2 ENSG00000230647 AREL1 AL442128.2 POGLUT3 KIF14 ADAM2 AIRE MORF4L1 GFI1B INSIG1 RPS10 USB1 ZFR TBX3 ENSG00000226445 SERPINA1 DCAF11
SCARB2 ENY2 TP53I3 HIBCH PIGP STON1-GTF2A1L SPAG8 ENSG00000274934 AL391069.3 PDCD11 HROB CCNE1 MAP2K5 C16orf46 SMG7-AS1 CDK5 DUS4L RSBN1L ENSG00000242337 GRIA1 MORN1 ENSG00000237753 DCTPP1 GUK1 ARPP19
MOGS DTX2P1-UPK3BP1-PMS2P11 PPME1 RGMA WNK3 MT-TL2 ENSG00000227971 MIF4GD AC068831.6 ATL3 WNT3 FGF13 SNORD61 ARHGAP25 ZNF45 HAND2-AS1 A1BG-AS1 CAPN1-AS1 AL359091.4 FO704657.1 AC008443.4 ASTN1 TPRG1 CFAP119 AKT1
TRADD ZSCAN31 VARS2 MACIR YRDC ENSG00000276141 ABCA1 MT-ATP6 RBPMS OMP FUOM ENSG00000254678 NOCT RCOR2 MAOA NELFB RASGRP4 ENSG00000279689 LARP1B NUCKS1 UBASH3B Z82244.2 C2CD5 ZBTB22 CDC25A
NUDT2 FAM163B LOC124903031 STMN1 PATL1-DT DOK6 KRT13 FGD3 MIR6070 FBXO4 RPS21-DT ENSG00000257126 AC137630.3 H3C6 CDH2 ZNF230 SCYL1 ENSG00000275406 C8orf82 ZNF223 PLCL2 FUZ CRELD2 PPP1R3D BRAT1
ANP32A ENSG00000229590 ATP6V0E2 ENSG00000258376 KLHL12 SMC4 CLDN16 AL512380.2 SRSF7 DNAH9 AC078883.2 UQCC1 ENSG00000277967 ENSG00000273155 DNAJC18 FDXR PIMREG ENSG00000237499 ATMIN DGAT2 RASSF2 ENSG00000255050 LAMB2 AKR1A1 HIGD2A
AC091212.1 SNORD58B DMTF1 AC135457.1 PSMG3-AS1 MRPL33 ENSG00000228393 TMX4 ENSG00000267340 AP000721.2 PSMA3-AS1 NAA20 CEP43 COX4I1 PPARG EPC1 ZFAND1 UTP6 AC112907.1 MTUS1 ENSG00000268643 CCDC142 AC092807.3 TMEM167B-DT RBPMS2
